Organism: Mus musculus
Source: MouseCyc, ConsensusPathDB

Genes (20):
Ptdss2, Agpat2, Agpat1, Lpcat4, ENSMUSG00000023795, Gpat2, Crls1, Pisd-ps1, Agpat4, Pgs1, Agpat5, Gpat3, Lclat1, Pisd, Cds1, Agpat3, Cds2, Gpam, Gpat4, Ptdss1

Pathway: phospholipid biosynthesis I
